Organism: Homo sapiens
Source: Enrichr library GeDiPNet 2023
Set type: genes associated with a disease
Resource: http://gedipnet.bicnirrh.res.in/

Genes (272):
TBL2, HDAC8, MT-TS1, TMEM260, PHYH, SIX1, MT-ND4, BRCA2, SCNN1A, LIPN, HLA-B, MYH9, SDR9C7, COL4A3, COL4A4, ZNF423, HPSE2, PRTN3, FANCD2, IFNA2, PNPLA6, DNASE1L3, FANCE, FANCF, ABCA12,
ELP1, SHPK, NPHP1, NOTCH2, TMEM237, LIMK1, LDHA, FASLG, FUZ, PEX7, GRHPR, CPT2, IL10, RMND1, OCRL, CLIP2, PPARG, GTF2IRD1, CLCN5, CRB2, MT-CO2, MT-TT, IFT140, ERCC8, ERCC6,
MT-TE, SLC3A1, BBS10, GLA, PKHD1, COL4A5, CC2D2A, NIPAL4, AGPAT2, TMEM138, CHRM3, ERCC4, SLX4, LEMD3, IL19, PGK1, EIF2AK3, HMBS, IFT172, IRF5, BRIP1, WDR73, FAM20A, GPR35, IFT80,
PALB2, CCR1, SLC34A1, GTF2I, RFWD3, SMC1A, IL23R, STAT4, CCNQ, FANCG, CTLA4, SCARB2, TMEM231, ZNF592, STS, FANCB, TSC1, PYGM, SIX5, CHD4, IFNG, RPGRIP1L, BAZ1B, RETN, HOXA13,
GATA3, VANGL1, XRCC2, MT-TS2, CFI, BRCA1, CAV1, HLA-DPA1, CYP4F22, ACSL4, LCAT, AOC3, BTNL2, DYNC2H1, DACT1, INF2, BICC1, MLXIPL, GSN, PRPS1, SULT2B1, TMEM67, IDH2, KIAA0586, ACE,
LRIG2, MT-TK, CASP10, LMX1B, NOX4, CYP24A1, MYD88, CCN2, EHMT1, TLR4, MT-TQ, HNF1B, FANCL, MT-TL1, MMACHC, DHDDS, XYLT1, CLCNKA, KLRC4, ALMS1, TGM1, INS, WDR19, CLPB, MT-CO1,
ALOXE3, CYBA, SETD5, FANCI, ELN, WT1, AVPR2, MT-CO3, TCF4, APRT, HLA-DPB1, GCM2, MT-ND5, CEP120, MT-TW, MAFB, ERAP1, RASGRP1, MT-ND6, FOS, C4A, HBB, CLCNKB, KMT2A, MT-TF,
SALL1, EPO, AGXT, PBX1, FANCC, DYNC2I1, ABCC6, LEPR, RAD51, MT2A, EDN1, HPRT1, SLC30A9, DYNC2LI1, LCN2, SPP1, MAD2L2, PRDX1, CEP290, HLA-DRB1, AMMECR1, WDR35, RAD51C, CLDN10, COG1,
FN1, SCNN1G, PAX2, SLC37A4, MT-ND1, NLRP3, XYLT2, ALOX12B, MMUT, APOE, TTC21B, HSD11B2, UBAC2, UBE2T, CSPP1, LHX1, EYA1, NGF, C3, KCNE5, RFC2, IFT27, AGT, NPHS1, TMEM216,
TSC2, FANCA, IL12A, C1QA, PKD1, BSND, NIPBL, COL7A1, FAH, COL4A1, SMC3, RAD21, CCR6, IKZF1, MT-TH, NPHP3, ANKS6, MEFV, DYNC2I2, INPP5E, IL12A-AS1, MST1, UMOD, CD2AP, SDCCAG8,
PGAM2, ITGA3, PTPN22, SLC7A9, MEN1, HPS1, SMARCAL1, CAVIN1, FANCM, CDC73, AQP2, IRAK1, PRKCD, BBIP1, MME, BSCL2, CTNS, DZIP1L, C1R, FAS, SCNN1B, OFD1

Set: Renal Insufficiency
